progressive sensorineural hearing impairment
Homo sapiens, Harmonizome dataset HPO Gene-Disease Associations

A progressive form of sensorineural hearing impairment. (Human Phenotype Ontology, HP_0000408)

Link: http://compbio.charite.de/hpoweb/showterm?id=HP:0000408
Set type: phenotype
Association: gene-phenotype associations by mapping disease genes to disease phenotypes
Measurement: association by data aggregation

Genes (12):
- SYNE4 (spectrin repeat containing nuclear envelope family member 4)
- MPZ (myelin protein zero)
- TIMM8A (translocase of inner mitochondrial membrane 8A)
- GSDME (gasdermin E)
- WFS1 (wolframin ER transmembrane glycoprotein)
- OPA1 (OPA1 mitochondrial dynamin like GTPase)
- NLRP3 (NLR family pyrin domain containing 3)
- ALMS1 (ALMS1 centrosome and basal body associated protein)
- MYH14 (myosin heavy chain 14)
- ACTG1 (actin gamma 1)
- MYH9 (myosin heavy chain 9)
- POU3F4 (POU class 3 homeobox 4)
